Gene group: Proteasome endopeptidases (T1P)
Species: Drosophila melanogaster
Database: FlyBase gene groups
Identifier: FBgg0001439
Parent terms: subgroup of Threonine peptidases (TPEPT); subgroup of Proteasome beta subunits (PSM20SB)

Members (7):
Prosbeta2R1, Prosbeta5R2, Prosbeta5R1, Prosbeta2R2, Prosbeta2, Prosbeta5, Prosbeta1
